CTNNB1-19796622
Mus musculus, Enrichr library ESCAPE

Study: PMID:19796622
Set type: gene sets from embryonic stem cell studies: binding targets, perturbation responses, interactions and screen hits
Resource: http://www.maayanlab.net/ESCAPE/

Up-regulated or higher (110):
1700012E03Rik 1700060C20Rik 1810053B23Rik 2310001H17Rik 2310065F04Rik 2310079G19Rik 2510009E07Rik 2810049E08Rik 4633402D09Rik 4930452G13Rik 4930504C09Rik 4930506C21Rik 4930518P08Rik 4930539N22Rik 4931432E15Rik 4932429P19Rik 4933435F18Rik 8430408J09Rik 9130001E16Rik Adh6a Ago4 AI646023 Ankrd68 Anxa13 AW822252
B230344G16Rik BC016579 Bdkrb2 C78205 C79122 C79589 Cbfa2t3 Cd200l1 Cdx1 Ch25h Cimap1c Cldn11 Csf3r Cubn Cyp4f14 D8Ertd294e Defb10 Dlx1as Elmod1 Eya4 Fam217a Far2 Fbxw13 Gabra2 Gm13344
GM1338 Gm38416 Gm6999 Gpr137c Gpr21 Hand2 Hbb-bh1 Ifnb1 Irag1 Jaml Kcnq1ot1 Klb Krt1c Krtap4-16 Lce3c Lhx9 LOC639968 Lrrc31 Lrrn3 Mc2r Meg3 Myo3a Nol4 Nos1ap Nrp2
Or2t29 Or4c10b Or5g25 Pax2 Ppbp Psg19 Ptger2 Rfpl4 Ripor2 Rnase2b Samd4 Sbk3 Scrg1 Slc15a1 Slc60a2-ps1 Smim45 Spink11 Sult1b1 Tbc1d8b Tcte2 Tdpoz2 Tfec Timd2 Tlx3 Tmem217
Toporsl Tpsg1 Trav13-5 Trim72 Ube2q2l Ugt2b38 Wdr72 Zfp641 Zfp781a Zg16

Down-regulated or lower (196):
Gm1322, Pou4f3, Mpz, Sgpp2, D030051J21Rik, Kcnab3, Zfp113, Mansc4, Dlx5, Aff2, Elf4, Sostdc1, Or4d5, Cpb1, Sox3, Scg3, Chit1, Lmtk2, Efcab5, Vstm2b, EG639418, Armc3, Cntnap3, Cyp26a1, Pcdha4,
Fam209, Pnliprp2, Ms4a4b, C81452, Grin3b, Isl1, Or1n1b, Asb4, Slc1a1, Fam221b, Zfp738, Tas1r2, Disp2, Tlx1, Chrm3, Ptpn5, Lrrc18, Fabp1, Rab9b, 1700126G02Rik, St6galnac5, Rassf5, Gpr85, Dmrt3, Dpp6,
Asz1, Oog4, Olig3, Mbl2, Dhrs2, Rnf180, 4933413J09Rik, Rtbdn, EG633089, Ucp1, Celrr, Tfap2d, Foxd4, Dusp18, Igsf9b, Mapk10, Actl11, Or8g26, 3110006O06Rik, Or4c11b, Kcne3, Zdhhc22, Fcrlb, Bmyc, Or52h2,
Cytl1, Flt4, Trim52, Or4c116, C030016D13Rik, Tmem171, Hmx2, 4930523C07Rik, Pabpn1l, Paqr6, Slc25a51, Ccdc148, Eya2, Cadm3, Vmn1r32, A730011C13Rik, Rdh8, P3h2, Crisp1, Rfx8, Clvs2, Anxa10, Fgl2, Ggt7, Gm9837,
Cfap221, Gprin2, H2-M10.1, Nme2, Pdhx, E230012P03, Clec2d, Hoxc12, Fzd3, Rgs7, Gdpd2, Tie1, Ctsm, Cdc26, Ct45a, Cacna2d3, Ikzf1, Rtl1, Grid2ip, Rbm46, Mcoln2, D730003K21Rik, Lsamp, Rap1gapos, Prss51,
Ict1os, D13Ertd42e, EG665458, Gabrr3, Slc7a10, Rgs7bp, Gnao1, Tmem229a, Tmc5, Pom121l2, Zfand4, Habp2, D930015M05Rik, 4933440M02Rik, B930001P03Rik, Ca10, Cyp2a4, Gm16489, Spink7, Bcl11b, Nr2f1, Cd300e, Oas1d, Avpr1a, Mpzl3,
Hs3st4, 1700009N14Rik, Mgat4c, 6330444E15Rik, Klk6, 1700003G18Rik, Arhgap18, 4930414N08Rik, D130079A08Rik, Calr4, Mogat1, Ighv10-3, Gpr27, GM1867, Hoxb5, GM257, Slc35f1, Miat, Pcdh8, Ido1, Srrm4, Crispld1, Ctcflos, A330048O09Rik, Dio3,
6430503K07Rik, E130201H02Rik, 4732465J04Rik, Abo, Pgk2, Pnlip, Myo15a, Wdr17, Gpr142, Hrnr, Adgrg4, Gm12866, 4933407I18Rik, Rnf212, Aldh1a7, Irgm2, Blk, Tmem255b, Atp2b2, Or52a20, Gng12
